Transcription factor: NANOG (Nanog homeobox)
Species: Homo sapiens
Database: ChEA3 tissue library, lung
Content: genes co-expressed with the factor in samples of this tissue

Co-expressed genes (300):
CA5A, PDE6A, RP11-307A17.2, KIR3DX1, KIF6, MYO15A, ZNF793, CFAP92, CHST12, KCNB1, TRIM73, NIBAN3, ZNF556, ZNF506, CYB5R5, MGAT4C, GYG2P1, RPS6KA5, XKR4, TCF23, RGMA, KLHL33, EYS, FAM221A, SLC35E3,
MCF2L2, ZNF519, HINFP, ZKSCAN3, AC008072.1, ZNF788P, C15orf40, CRYBB2P1, RAD51D, CCDC30, RP11-308D16.2, CCDC122, C4orf36, RP11-74M13.4, METTL21A, RP11-10O17.1, ABHD12B, CTC-281F24.3, PCDHA4, HAMP, XKR9, A1BG, ZNF670-ZNF695, TSLIG3C, ACOT11,
RP11-192H23.4, HYKK, LRRC57, RDH16, ZBTB8B, LDHAL6CP, LRRTM4, RP5-1000K24.2, AC008132.13, INO80C, RP11-153M7.3, GSG1, RP1L1, MYLK3, MTRFR, HERC2P8, ASB3, HERC2P5, PKD1L2, TTC7B, MED9, RP11-169L17.3, FAM47E, GADL1, ANKLE1,
RP11-402K9.1, AL023806.1, TCAF2, TSSC2, ZNF99, HTN1, SHC4, RP1-76C18.1, SLC2A5, RP11-111M22.2, TBC1D32, DPY19L2P2, WTIP, GLIPR1L2, L2HGDH, ZNF891, GALR1, OR4A14P, MROH7, UTS2B, ACSM2A, C12orf60, CHRNA7, ZNF527, HELB,
NOS1, UNC80, PGM5P2, GTF2IP13, TMEM182, ZC3H11D, C2orf81, ZNF850, MTO1, ZNF674, POTEC, GNRHR2, EFCAB3, C4BPB, ZNF383, CACNB4, TPH2, CYSLTR1, ALG11, TCTN1, TMEM212, FAM153B, ABRAXAS1, NXNL2, CATSPERG,
DUX4L26, SLCO1A2, PLEKHD1, NPFFR1, ASPA, REXO1L1P, IGFL4, BBS5, ZNF562, PACRGL, FRRS1L, ACSM2B, CCDC125, LRTM3, LINC02898, OPRM1, ANKRD20A3P, STRC, CYP3A5, ZNF844, KIAA2012, CYB5R4, CT476828.21, CT476828.5, EPPIN,
MYT1L, AC073333.1, ZDHHC15, CCDC169, KCNK6, DCDC1, ZNF471, IGHVII-30-43, C2orf92, CES3, ADCY2, CFAP69, FAM228B, SULT1B1, RP11-526A4.1, ADAMTSL3, SLC9A4, SFXN2, RP11-536C10.3, ZNF493, HTRA4, OPRD1, RILPL2, ZSCAN30, ORAI2,
DUX4L19, SERPINA10, ZNF445, CHP2, NEGR1, ZNF8, SLC38A9, OPHN1, ZNF382, CT476828.20, ABCA9, PARP15, SPATA6L, ORC4, OR7E94P, CECR7, SLC22A25, GRIN2B, AP002962.1, HLA-L, REDIC1, ZNF665, RP11-586D19.1, RASEF, DISP2,
CCDC90B, ATP6V0A2, ZNF273, SLC24A2, STK33, WDPCP, SPINK9, ATP10B, HTN3, RNFT2, APOL4, CDH8, AC004813.1, SEPTIN14, GPALPP1, CEP43, FTO, TBC1D8B, KPNA5, TECRL, ZNF765, MAB21L3, ERVW-1, FGF13, ACBD7,
AP1M1, DRAXIN, DYNAP, TMEM45A, KCNMB1, RPL3L, SACK1F, MRPS17P1, CFAP54, TYRO3, FOXD4L5, ZNF667, PATE4, ZNF169, GABRG3, ACSF3, KIAA1328, RP11-47I22.4, ANKRD20A8P, AL136097.1, ZNF37BP, TPTE2P2, ZNF713, TRPM3, OR7D2,
BLOC1S6, RGSL1, RP5-1063M23.3, ABCC9, FAM135B, TMEM192, CFAP97D1, SLC14A2, SCART1, ADH4, GOLGA8R, AC008565.1, MYORG, ZNF429, UGT8, C3orf70, SKINT1L, CLN5, MIPOL1, SRD5A1, CTD-2554C21.2, TEX9, FBXO48, STOML1, RP1-274L7.4,
SPP2, ZNF675, FAM241A, SYCP1, FSIP2, CYP46A1, SLC51A, LCLAT1, SHISA9, RILPL1, CAPS2, KCNV1, ANKRD30BP2, SLC25A45, TOGARAM2, RP11-9J18.1, ZNF766, COL28A1, ZNF200, ATP9B, RASGRP3, TCEANC2, TAF8, UNC13C, HNRNPA1P54
